abnormal establishment of planar polarity
Xenopus laevis, Xenbase phenotype annotations

Abnormal establishment of planar polarity.

Identifier: XPO:0131743

Genes whose perturbation gives this phenotype (2):
- prickle3.L (prickle homolog 3 L homeolog): morpholino injection PMID:27062996; mRNA injection PMID:27062996
- lrp2.L (LDL receptor related protein 2 L homeolog): morpholino injection PMID:33500317
